Organism: Arabidopsis thaliana
Source: Gene Ontology annotations
Aspect: molecular function
Evidence codes: IBA biological aspect of ancestor; IDA direct assay; IEA electronic annotation; ISS sequence or structural similarity

Genes annotated directly (8):
- UXS3: enables, IDA PMID:12481102; IDA PMID:27179920; IEA; IBA
- UXS1: enables, IDA PMID:12481102; IEA; IBA
- AUD1 (NAD(P)-binding Rossmann-fold superfamily protein): enables, IDA PMID:12481102; IDA PMID:15655675; IEA; IBA
- AXS1 (UDP-D-apiose/UDP-D-xylose synthase 1): enables, IDA PMID:12969423; IEA
- UXS6 (UDP-XYL synthase 6): enables, IDA PMID:27179920; IEA; IBA
- UXS4 (UDP-xylose synthase 4): enables, IEA; IBA
- AXS2 (UDP-D-apiose/UDP-D-xylose synthase 2): enables, IEA; ISS
- UXS5 (UDP-XYL synthase 5): enables, IDA PMID:27179920; IEA; IBA

GO term: UDP-glucuronate decarboxylase activity
Catalysis of the reaction: H+ + UDP-alpha-D-glucuronate = CO2 + UDP-alpha-D-xylose.
Identifier: GO:0048040
Synonyms: UDP-glucuronic acid decarboxylase activity
Parent terms: is a carboxy-lyase activity
